amyloidosis
Danio rerio, Alliance of Genome Resources disease annotations

A disease of metabolism that is characterized by extracellular tissue deposition of mis-folded amyloid fibrils built up by twisted protofilaments, deposited in the spaces between the cells of vital organs, causing disruption of organ tissue structure and function. These deposits may result in a wide range of clinical manifestations depending upon their type, location, and the amount of deposition.

Identifier: DOID:9120
Synonyms: amyloid disease; amyloidoses
Parent terms: is a Proteostasis Deficiencies
Child terms with annotated genes: Muckle-Wells syndrome (34); immunoglobulin light chain amyloidosis (2); Familial Amyloidosis (21); Amyloid Neuropathies (6); amyloidoma (2); cerebral amyloid angiopathy (9)
Evidence codes: IEA electronic annotation

Associated genes (22):
- adipoqa (adiponectin, C1Q and collagen domain containing, a): marker via orthology, IEA based on ADIPOQ (Hsa)
- adipoqb (adiponectin, C1Q and collagen domain containing, b): marker via orthology, IEA based on ADIPOQ (Hsa)
- apcs (amyloid P component, serum): implicated via orthology, IEA based on APCS (Hsa)
- appa (amyloid beta precursor protein a): implicated via orthology, IEA based on APP (Hsa)
- appb (amyloid beta precursor protein b): implicated via orthology, IEA based on APP (Hsa)
- crp3 (C-reactive protein 3): implicated via orthology, IEA based on APCS (Hsa)
- crp4 (C-reactive protein 4): implicated via orthology, IEA based on APCS (Hsa)
- crp6 (C-reactive protein 6): implicated via orthology, IEA based on APCS (Hsa)
- crp7 (C-reactive protein 7): implicated via orthology, IEA based on APCS (Hsa)
- csf1a (colony stimulating factor 1a (macrophage)): marker via orthology, IEA based on CSF1 (Hsa)
- csf1b (colony stimulating factor 1b (macrophage)): marker via orthology, IEA based on CSF1 (Hsa)
- got1 (glutamic-oxaloacetic transaminase 1, soluble): implicated via orthology, IEA based on GOT1 (Hsa)
- htt (huntingtin): implicated via orthology, IEA based on HTT (Hsa)
- il6 (interleukin 6 (interferon, beta 2)): implicated via orthology, IEA based on IL6 (Hsa)
- itm2ba (integral membrane protein 2Ba): implicated via orthology, IEA based on ITM2B (Hsa)
- itm2bb (integral membrane protein 2Bb): implicated via orthology, IEA based on ITM2B (Hsa)
- lyz (lysozyme): implicated via orthology, IEA based on LYZ (Hsa)
- serpine1 (serpin peptidase inhibitor, clade E (nexin, plasminogen activator inhibitor type 1), member 1): implicated via orthology, IEA based on SERPINE1 (Hsa)
- tnfa (tumor necrosis factor a (TNF superfamily, member 2)): marker via orthology, IEA based on TNF (Hsa)
- tnfb (tumor necrosis factor b (TNF superfamily, member 2)): marker via orthology, IEA based on TNF (Hsa)
- tnfrsf1a (tumor necrosis factor receptor superfamily, member 1a): marker via orthology, IEA based on TNFRSF1A (Hsa)
- ttr (transthyretin (prealbumin, amyloidosis type I)): implicated via orthology, IEA based on TTR (Hsa)

Further genes annotated to more specific terms (55):
- il1fma (interleukin-1 family member A)
- si:dkeyp-15a6.2 (si:dkeyp-15a6.2)
- si:ch211-149a19.3 (si:ch211-149a19.3)
- epcam (epithelial cell adhesion molecule)
- b2m (beta-2-microglobulin)
- si:ch211-133h13.1 (si:ch211-133h13.1)
- si:ch73-24k9.2 (si:ch73-24k9.2)
- gpnmb (glycoprotein nmb)
- si:ch211-207e19.2 (si:ch211-207e19.2)
- si:dkey-165e24.1 (si:dkey-165e24.1)
- nlrc11 (NLR family, CARD domain containing 11)
- si:dkey-11n14.1 (si:dkey-11n14.1)
- gsnb (gelsolin b)
- si:ch211-226o13.1 (si:ch211-226o13.1)
- nlrp3l2 (NLR family pyrin domain containing 3-like 2)
- nlrp3 (NLR family pyrin domain containing 3)
- si:dkey-230i18.2 (si:dkey-230i18.2)
- si:ch211-187g4.1 (si:ch211-187g4.1)
- nlrc8 (NLR family CARD domain containing 8)
- si:dkey-121n8.5 (si:dkey-121n8.5)
- si:dkeyp-77c4.1 (si:dkeyp-77c4.1)
- aqp4 (aquaporin 4)
- si:dkey-71l4.4 (si:dkey-71l4.4)
- si:dkey-23k10.2 (si:dkey-23k10.2)
- si:dkey-82i20.1 (si:dkey-82i20.1)
- si:dkeyp-100h4.1 (si:dkeyp-100h4.1)
- gsna (gelsolin a)
- osmr (oncostatin M receptor)
- si:ch211-181d7.1 (si:ch211-181d7.1)
- cst3 (cystatin C (amyloid angiopathy and cerebral hemorrhage))
- si:ch73-286h23.3 (si:ch73-286h23.3)
- apoea (apolipoprotein Ea)
- fga (fibrinogen alpha chain)
- nlrc9 (NLR family CARD domain containing 9)
- si:dkey-121n8.7 (si:dkey-121n8.7)
- ccr11.1 (chemokine (C-C motif) receptor 11.1)
- si:ch211-76m11.3 (si:ch211-76m11.3)
- lifra (LIF receptor subunit alpha a)
- si:dkey-71l4.3 (si:dkey-71l4.3)
- rnh1 (ribonuclease/angiogenin inhibitor 1)
- pola1 (polymerase (DNA directed), alpha 1)
- apoeb (apolipoprotein Eb)
- mmp30 (matrix metallopeptidase 30)
- mmp2 (matrix metallopeptidase 2)
- si:ch211-181d7.2 (si:ch211-181d7.2)
- zmp:0000001138 (zmp:0000001138)
- nlrc7 (NLR family CARD domain containing 7)
- aoc2 (amine oxidase copper containing 2)
- si:ch211-196h16.5 (si:ch211-196h16.5)
- tgfbi (transforming growth factor, beta-induced)
- si:cabz01093077.1 (si:cabz01093077.1)
- si:dkey-7i4.1 (si:dkey-7i4.1)
- si:dkey-26m3.3 (si:dkey-26m3.3)
- clu (clusterin)
- nlrp12l (NLR family pyrin domain containing 12-like)
